Organism: Homo sapiens
Source: Harmonizome dataset COMPARTMENTS Curated Protein Localization Evidence Scores
Set type: cellular component
Association: protein-cellular component associations by integrating evidence from manual literature curation
Measurement: association by literature curation

Genes (14):
- INCENP (inner centromere protein)
- LRWD1 (leucine rich repeats and WD repeat domain containing 1)
- CBX1 (chromobox 1)
- CENPC (centromere protein C)
- KMT5C (lysine methyltransferase 5C)
- CBX5 (chromobox 5)
- MACROH2A1 (macroH2A.1 histone)
- NCAPD3 (non-SMC condensin II complex subunit D3)
- CBX3 (chromobox 3)
- HELLS (helicase, lymphoid specific)
- BAZ1B (bromodomain adjacent to zinc finger domain 1B)
- IKZF1 (IKAROS family zinc finger 1)
- DNMT1 (DNA methyltransferase 1)
- ESCO2 (establishment of sister chromatid cohesion N-acetyltransferase 2)

Gene list: pericentric heterochromatin
Heterochromatin that is located adjacent to the CENP-A rich centromere 'central core' and characterized by the modified histone H3K9me3. (Gene Ontology, GO_0005721)
